Organism: Xenopus laevis
Source: Gene Ontology annotations
Aspect: biological process
Evidence codes: ISS sequence or structural similarity

Genes annotated directly (1):
- foxc1.L (forkhead box C1 L homeolog): acts upstream of or within, ISS

Further genes annotated to more specific terms (3):
- cxcl12.L (C-X-C motif chemokine ligand 12 L homeolog)
- gpr35.L (G protein-coupled receptor 35 L homeolog)
- gpr35.S (G protein-coupled receptor 35 S homeolog)

GO term: cellular response to chemokine
Any process that results in a change in state or activity of a cell (in terms of movement, secretion, enzyme production, gene expression, etc.) as a result of a chemokine stimulus.
Identifier: GO:1990869
Parent terms: is a cellular response to cytokine stimulus; is a response to chemokine
Child terms with annotated genes: chemokine-mediated signaling pathway (4)
